Organism: Homo sapiens
Source: Enrichr library Rare Diseases GeneRIF ARCHS4 Predictions
Set type: genes associated with a disease
Resource: https://www.ncbi.nlm.nih.gov/gene/about-generif

Genes (200):
ABCA3, ABHD2, ADAMDEC1, ADGRF5, AGER, AGR3, ALDH3B1, AMY1C, ANXA11, APOBEC4, APOL3, AQP1, AQP3, AQP5, ARAP1, ARHGEF2, ATP2C2, BCL3, BPIFB1, C11orf16, C11orf97, C16orf89, C1orf116, C1orf87, C1QB,
C1S, CAPN2, CAPN9, CAPS, CAPSL, CCDC17, CCDC190, CCDC33, CCDC78, CD164L2, CD81, CDC42EP5, CDHR3, CDS1, CELSR1, CFAP100, CFAP141, CFAP157, CFAP43, CFAP45, CFAP65, CFAP73, CGN, CHMP4B, CIBAR2,
CIMIP1, CLDN18, CLIC6, CLXN, CNGA4, CR392000.1, CRACDL, CRIP1, CROCC, CROCC2, CTDSP1, CTDSP2, CTSH, CUEDC1, CXCL16, CXCL17, CYP2B7P, CYP2F1, CYP4B1, DCDC2B, DHRS9, DMBT1, DNAH1, DNAH3, DNAH9,
DNAI1, DNAI2, DRAM1, DRC1, DTHD1, DUOX1, DUOXA1, EFHD2, ELF3, EMP2, EPAS1, EPHX1, FAM216B, FAM3D, FMO2, FOXJ1, FXYD3, GAS2L2, GBP1, GKN2, GRN, GSTA2, HLA-C, HLA-DRB1, HLA-E,
IL13RA1, IRF9, ITM2B, LAMP1, LAMP3, LAP3, LASP1, LDLRAD1, LGALS9, LIMK2, LMO7, LOC102723475, LRP10, LRRC10B, LRRC23, LRRC46, LRRC71, MAPKAPK2, MGAT1, MS4A8, MUC1, MVP, NAPSA, NBL1, NHLRC4,
NUCB1, ODAD1, PARP10, PDCD1LG2, PLA2G4F, PLEKHG7, PLEKHS1, PLXNB2, PNPLA6, PRKCD, RNF145, ROPN1L, ROS1, RP11-467J12.4, RSPH1, RSPH4A, S100A11, SAXO2, SBNO2, SCGB3A1, SCNN1B, SCPEP1, SDC4, SECTM1, SERPING1,
SFTA2, SFTPA1, SFTPA2, SFTPB, SFTPC, SFTPD, SGMS2, SLC22A4, SLC34A2, SLC44A4, SLPI, SNTN, SPAG6, SPATA18, SPEF1, SQOR, ST6GALNAC1, STAT1, STAT2, STAT3, STAT6, STOML3, TAP1, TBC1D2B, TCIRG1,
TEKT1, TEKT4, TGOLN2, TJP3, TMBIM1, TMEM125, TMEM127, TMEM190, TNFRSF14, TNFRSF1A, TNFSF10, TPPP3, TRIM8, TSPAN1, TUBA4B, TYMP, UBXN10, UNC93B1, VILL, VIPR1, VWA3B, WDR38, WFDC2, WFDC6, ZMYND10

Gene set: Idiopathic diffuse interstitial fibrosis
